# increased CD5-positive gamma-delta T cell number

Organism: Mus musculus
Source: Mouse Genome Informatics, Mammalian Phenotype annotations of single-gene genotypes

increase in the number of CD5+ gamma-delta T cells

Genes whose perturbation gives this phenotype (4):
- Dph6 (diphthamine biosynthesis 6): Dph6<tm1a(KOMP)Wtsi>/Dph6<tm1a(KOMP)Wtsi>
- Cgrrf1 (cell growth regulator with ring finger domain 1): Cgrrf1<tm1b(KOMP)Wtsi>/Cgrrf1<tm1b(KOMP)Wtsi>
- Hbs1l (Hbs1-like (S. cerevisiae)): Hbs1l<tm1a(KOMP)Wtsi>/Hbs1l<tm1a(KOMP)Wtsi>
- Cog6 (component of oligomeric golgi complex 6): Cog6<tm1a(EUCOMM)Wtsi>/Cog6<tm1a(EUCOMM)Wtsi>

Identifier: MP:0013421
Parent terms: is a increased gamma-delta T cell number; is a abnormal CD5-positive gamma-delta T cell number
